Organism: Homo sapiens
Source: Enrichr library Jensen COMPARTMENTS
Set type: proteins located in a subcellular compartment
Resource: http://compartments.jensenlab.org/

Genes (23):
- ABCA2 (ATP binding cassette subfamily A member 2)
- ABCA7 (ATP binding cassette subfamily A member 7)
- ABCB6 (ATP binding cassette subfamily B member 6 (LAN blood group))
- ABCB8 (ATP binding cassette subfamily B member 8)
- ABCD4 (ATP binding cassette subfamily D member 4)
- ABCF2 (ATP binding cassette subfamily F member 2)
- ABCG5 (ATP binding cassette subfamily G member 5)
- ABCG8 (ATP binding cassette subfamily G member 8)
- ATP12A (ATPase H+/K+ transporting non-gastric alpha2 subunit)
- ATP1A1 (ATPase Na+/K+ transporting subunit alpha 1)
- ATP1A2 (ATPase Na+/K+ transporting subunit alpha 2)
- ATP1A3 (ATPase Na+/K+ transporting subunit alpha 3)
- ATP1A4 (ATPase Na+/K+ transporting subunit alpha 4)
- ATP1B1 (ATPase Na+/K+ transporting subunit beta 1)
- ATP1B2 (ATPase Na+/K+ transporting subunit beta 2)
- ATP1B3 (ATPase Na+/K+ transporting subunit beta 3)
- ATP1B4 (ATPase Na+/K+ transporting family member beta 4)
- ATP2A2 (ATPase sarcoplasmic/endoplasmic reticulum Ca2+ transporting 2)
- ATP4B (ATPase H+/K+ transporting subunit beta)
- FXYD1 (FXYD domain containing ion transport regulator 1)
- FXYD2 (FXYD domain containing ion transport regulator 2)
- PLN (phospholamban)
- SLC9A1 (solute carrier family 9 member A1)

Gene set: ATPase complex
